Familial exudative vitreoretinopathy
Homo sapiens, Enrichr library Rare Diseases AutoRIF ARCHS4 Predictions

Set type: genes associated with a disease
Resource: https://amp.pharm.mssm.edu/geneshot/

Genes (200):
CRIM1, ECE1, TNS3, TM9SF4, NFE2L1, PIEZO1, LRRC59, TAOK2, MPRIP, USP5, GTF3C1, MLEC, TMEM63B, MINK1, CENPB, PLXNB2, HYOU1, PDIA4, ABL1, GNA11, DDB1, TBC1D9B, CANX, HMGXB3, ICMT,
FLII, LASP1, TMBIM1, CDC42BPB, CHPF, PDIA3, SMG5, SHB, TPD52L2, TJP2, HSPG2, EPS8L2, GALNT2, LAMP1, PTK7, LRP5, PRKCSH, PLXND1, RAD23B, CYFIP1, ITGB5, DAPK3, RPN1, PRRC2A, ANO6,
PTPRK, EPHA2, FLNB, ACTN1, DNM2, SLC12A4, MGAT4B, COPG1, FAM168B, HYAL2, NIBAN2, TGFBR2, PSMD3, ATRN, MMP14, SORBS3, SH3BP4, DOCK6, BCAR1, APLP2, ERF, CTNND1, NDST1, CLPTM1, GLUD1,
SCAF1, TRAF7, FGFRL1, KIF1C, ITPR3, ANKRD52, ACTN4, MYO1C, ITGB1, CDC42EP1, LZTS2, BSG, PLOD1, COL18A1, SPTBN1, NOMO1, ZC3H7B, VCP, MAN1B1, SDF4, EPAS1, PKM, BAG6, UPF1, EIF3B,
CD151, TMEM214, TM9SF3, PHRF1, DVL3, EPHB4, SEC16A, APP, FLNA, ADAM9, AKT1, SLC4A2, NOP9, CAPNS1, ADCY6, GNG12, DAB2IP, CARM1, PTBP1, INPPL1, ADAM15, GIPC1, PCNX3, COL4A2, MCAM,
AGRN, TPM4, DAG1, LAMB1, U2AF2, SCRIB, APH1A, SHC1, NOMO2, MYH9, GCN1, NACC1, PTPA, PLCB3, ATN1, MYOF, MOGS, ARHGAP35, POFUT1, AP3D1, RUSF1, SNX33, NCOR2, NUCB1, FKBP10,
ZDHHC5, TSPAN9, ISY1-RAB43, GPR107, NECTIN2, AKT1S1, LMNA, CTNNA1, INTS1, BLTP2, LAMC1, ACIN1, SEC61A1, SUPT6H, PTTG1IP, LGALS3BP, SELENON, SLC39A7, CEP170B, BOK, SURF4, CRTAP, CLUH, STRN4, SZRD1,
KDM5C, CNOT12, CCAR2, RHOC, CALR, HDLBP, RRBP1, RAB35, EXT2, INF2, EIF4H, CERS2, RAB11FIP5, P4HB, LAMB2, CAPN1, PXDC1, SLC27A4, WDR1, SERPINH1, CAPN2, PVR, GANAB, EIF4G1, CHPF2
